# NFYA (nuclear transcription factor Y subunit alpha) (part 2 of 9)

Organism: Homo sapiens
Source: GTRD 20.06
Method: at least one ChIP-seq meta-cluster of the factor in the promoter, -1000 to +100 bp from the transcription start site

Bound genes, continued:
NABP1, ACSL1, LINC02418, ENSG00000204791, AC112907.1, PHF13, ARMC7, C9, RDM1, PINX1, SNORD118, ZNF433-AS1, SLC50A1, RNU7-153P, LTK, ENSG00000247324, LPAR6, ENSG00000261029, MRPS24, H2BC6, ENSG00000257433, GSAP, SUGT1, ORC2, ELOVL4,
TCAP, MOCS2-DT, AC010729.2, ZP3, PDPN, ALG6, FAM217A, LHCGR, MIR3169, AL031710.2, WHAMM, AL137026.1, IER5L, ENSG00000237601, INPPL1, Telomerase-vert, SMPD2, CAV2, FER, AP000781.1, LSAMP, SLCO4C1, RNU4-88P, VEZTP1, ENSG00000230185,
EFCAB14, ENSG00000215464, ICA1, MKRN2, LEPROT, IKBKB-DT, PKP2, MRFAP1, UPP1, CLDN3, AC145207.7, LENEP, MAP6, C6orf136, UACA, KRABD2, CD24, SLC17A7, YWHAQ, ACTN3, ENSG00000267325, RELT, NTM, PRKCA, TIMM22,
NEK6, RAB41, XPO5, ENSG00000275198, ENSG00000235369, RPS15P5, FGF13, CLDN14, ENSG00000228791, ZMYND10, Vault, ARHGAP12, ENSG00000259285, SRP14-DT, PARD6G, ZNF180, PCK1, SLC19A2, EXOSC6, SLC38A2-AS1, ILF3-DT, SOX2, ADCY6, VASP, GTF2H5,
PRELID1P1, DMTF1, ZNF385A, MIR30D, ANKFY1, GNB1-DT, EFCAB5, SRP14P2, LKAAEAR1, ENSG00000235010, RFX8, RNA5SP283, ENSG00000263958, ENSG00000260103, FKBP4P6, MSX2, PRKD2, PRR36, PCBD2, ENSG00000275210, PIGO, ENSG00000262855, OMP, CNMD, ENSG00000244668,
NDFIP1, CD244, FEM1A, TST, ENSG00000235513, LIG3, ENSG00000233108, CXorf38, ENSG00000238168, RAB11A, PDZD9, MIR4265, NBPF25P, RNVU1-2, UPF3A, ENSG00000244259, SACK1B, TMEFF2, ERMARD, ENSG00000227195, CSF1R, TUBG1, FAM86FP, PTGFR, CIDEA,
INPP5A, GOT2P1, RN7SKP134, ORC3, ENSG00000214546, IFT52, FAM219B, ENSG00000225169, CLUL1, ENSG00000268061, ENSG00000262481, CSPG4P13, EPM2AIP1, ENSG00000254871, CDKL4, ANKRD20A18P, IGLL1, ENSG00000215506, SNRPA, MTCL1, AL596094.1, CUL4B, PHF23, FXYD5, ENSG00000214132,
ENSG00000279766, AC006967.2, WDR83, ENSG00000258677, PYCR3, THBS4-AS1, EXOC3, MSMP, SUGP1, MIR4521, REEP1, PTK6, SMIM14, BTG1, BX322559.1, IRF9, ENSG00000261608, COX6C, ENSG00000279951, ARAP3, FOXO3, CLNS1A, DICER1, RNA5SP95, MFSD2B,
TSPAN7, LINC02983, ENSG00000241456, PITX2, SHISA3, PARD3, GLS2, MRPL3, AL390866.1, MYH10, ENSG00000280194, SLC29A1, LINC02611, ENSG00000259461, ATP2A3, KCNH4, LINC00624, USP40, CDK5RAP1, RNF5, TULP1, SPIN2B, PTGER4, NF1, ZNF480,
GPR27, CTSH, OXER1, PDE4D-AS1, PFKFB2, CKM, CGREF1, TMEM132E, ENSG00000263370, LRRC74B, DOCK5, ENSG00000266920, RPL35AP29, FDPS, ENSG00000256100, ENSG00000260018, ABHD17B, LRRC10B, RN7SL832P, TRIP11, SPRYD4, PML, ENSG00000225850, LARP1BP1, ENSG00000214264,
ENSG00000230091, ENSG00000269469, HOXA10-AS, TTC32, Z96074.1, MIR4525, BNIP3, PAK2, PLS3, TRPV6, FAM86HP, DZIP3, ENSG00000267299, CPEB1, DNAAF4-CCPG1, ENSG00000277108, ENSG00000230535, MIR3199-2, ZNF619, RN7SKP175, AL355472.2, IFT172, MT-TH, ANKS6, FGD6,
DPH1, LPAR2, FOXRED2, ZNF80, ARMC9, PPIAP32, LOC101927793, MTG2, BCL10, AC243829.2, FAM86MP, ENSG00000279075, SST, AQP4-AS1, S100A10, ENSG00000235042, ENSG00000250091, HEY2, RWDD3, ATP6V0C, KDELR2, RASSF4, PSMB9, LINC02078, ITCH,
RNU6-7, MMP28, SGSM3, MAP3K20, DHTKD1, RBM39P1, TAF12, AL137009.1, WNT5B, KTN1-AS1, WDR33, AC027682.3, AC010719.1, KLF1, SCARB2, ENSG00000267280, WFIKKN2, CYCSP52, LRIG3-DT, PPP2CB, TENT4B, FAM180B, YAP1, HLA-DQB1, TTL,
AHI1-DT, BANK1, ZSWIM2, TMCC1, PEX11B, FANCE, SMIM26, TMEM253, SLC22A23, BTN2A1, RN7SL670P, ENSG00000159712, SRSF5, KLHL20, SLC39A4, ENSG00000268434, TSHZ2, RRP8, AC005776.2, NPHS2, C20orf204, NCK1-DT, ZNF407, AL449423.1, TGIF2-RAB5IF,
SNW1, ING4, AC022154.1, RBFOX3, EZH2, FXYD2, AKIRIN2, BCL2L1, CLIC6, SMPD4BP, AL357033.1, AC138466.1, ADGRE5, ENSG00000237276, ENSG00000273356, FBXO46, ZNF488, AL663074.1, LOC124900203, LOC102723324, GPR176, NEMP2, LOC100128093, COL6A4P1, GNAI1,
PRAME-AS, BEND7, AC005342.2, WDR5, DLK1, THAP3, NOL8, TLN1, DALRD3, ZNF444, TMED8, PAFAH1B2, UBR7, CPM, CNTN4, MIR1284, EDEM1, SFN, HOXB5, RPL37A, ENSG00000224400, ENSG00000236519, MIR124-1HG, SPOCK1, GNL3,
ENSG00000231916, KLHL11, PPP1R3D, MROH3P, VPS28, MTMR12, PTAFR, FGFR1OP2, COCH, ENSG00000236355, ENSG00000258802, RNU6-698P, LINC02473, XYLT1, HEXD, HKDC1, ENSG00000257129, SLITRK3, SH3PXD2B, AP2S1, LINC00574, COPS8-DT, AKAP10, FLNC-AS1, KCTD19,
AP005131.3, BIVM, CR2, MTHFD2L, MIR762HG, LOC646548, AL109923.1, OFD1, MAPK7, ZNF580, CHILL1, AC116025.2, GOT1, ENSG00000255533, AC096736.1, SLC25A16, ENSG00000257599, TMCC1-DT, RALA, ENSG00000269588, CHN2, FBXL19-AS1, LOC124900217, ENSG00000228432, TRIM71,
NINJ1, GUK1, LCN10, ERCC2, IDS, ABCC8, DIRAS1, CENPO, RNU4-72P, LOC105370103, RHEB, STIM1, SPATC1L, ZBTB41, ENSG00000255507, GNA11, SUPT4H1, TRAIP, ATP2B3, UBA7, PDCD6IP, RBP7, DHRS4-AS1, ENSG00000203804, KDM2A,
ALMS1-IT1, SNAP25, ADGRD2, RN7SL657P, MCTP2, MYORG, FAM78A, ZNF33CP, ANKRD10, GCFC2, RIPOR3, PRR3, ADORA2A-AS1, ENSG00000281348, SLC37A3, PLCL2, SAT1-DT, KLK2, ARHGAP29, GLI3, ZNF681, ENSG00000256825, TTC28-AS1, ENSG00000182347, STARD4-AS1,
FOXJ1, UPF1, RAET1E-AS1, DIS3L-AS1, ANKRD11-AS2, MSH4, SNORD37, AL138995.1, WASHC5, SCGB2B2, RSPH1, ZNF571-AS1, LCT-AS1, EP400, AMN, MLC1, ENSG00000253720, ENSG00000258741, TLR6, AC020558.1, KBTBD6, BIK, ENSG00000240790, LEMD2, AC087276.2,
TOM1L1, MROH1, MPND, ATP9B, POP4, SMIM24, MAPK10, AL034428.1, SREBF1, LOC101928450, DNAH8, ENSG00000200084, PPM1F, TYMP, CPD, LOC107985876, ZNF92, MIR3661, AL138918.1, IL5RA, ATIC, SUGP2, ENSG00000269139, MIR6726, MEGF11,
ALDH6A1, ENSG00000234026, SNORA38, MOSPD1, PRR12, SPATA22, BLTP3B-DT, AC018558.2, GPR157, ENSG00000225979, VGLL2, ENSG00000276470, DNAJC5G, PDE6C, AL732314.4, CDPF1, AC005954.2, CLTB, SEMA3B, ENSG00000224758, ARHGEF39, BAG1, KRT8P36, SLC25A35, RCOR3,
BANF1, POLE4, PLOD3, TVP23A, AURKBP1, PTPMT1, TMEM212, ENSG00000269304, ENSG00000283208, AC139149.1, ENSG00000260413, NKRF, ENSG00000270177, CTDSPL2, FAM30A, AP003774.1, VWCE, RAB35, MIR199A1, LCK, ABCC4, BRD7, MIR1252, SYNC, F3,
AC040174.1, PON1, INTS8, LIFR, SLC11A2, TTC12, ISYNA1, TSC2, ENSG00000215909, GAR1, ZKSCAN5, CDKN2D, AL021026.1, MIR941-4, C17orf100, PSMD13, TLR9, RUBCNL, CLSTN2, ENSG00000273870, AL109945.1, SRD5A1, ENSG00000236380, ENSG00000266950, VASN,
POLR3K, AC100791.3, CFAP77, BATF2, TEN1-CDK3, ZNF483, SCYL3, AC025165.5, AC127496.4, TSC22D1, AC004597.1, LINC02875, AC137630.3, UBE2L6, NCOA5, TMPRSS12, ZBED3, DCTD, LOC100131041, LINC03057, GSEC, BX284668.6, RNF121, SLC29A2, ANAPC7,
POLE2, AC011466.1, ENSG00000273179, THEM6, EYA3, LOC729654, KTI12, RBM12, INTS13, CEP97, AC090826.2, PFN1, AC100835.1, METTL27, MYL6B, AC090358.1, DYNC2H1, PKP3, RNF180, GNPDA2, PVALB, NOP16, TSSK2, EPC1-AS1, ENSG00000280262,
AC092068.1, SHBG, RSBN1, FCGRT, SIGLEC17P, DDX17, SENP6, IZUMO1, RPS18P2, ATG4B, FTX, PPP4R3B, ENSG00000234895, HSPA4L, RUVBL2, STARD7, CYFIP1, ATP6V1B1-AS1, PPEF1, LOC644269, TMOD2, RNU5F-1, ADPRHL1, MT-TF, MAGI1,
RAD9B, PRR5L, FLYWCH2, IGFALS, SECTM1, LRRC20, DCAF7, FOXA1, EPG5, KRT16, ERAP2, CDR2L, AC018521.6, BMS1, TMEM40, CNOT4P1, ATXN3, PRAG1, TUBA3D, MTMR2, ENSG00000261303, FOXQ1, ENSG00000266907, TSC22D2, MIR4432HG,
LZIC, VAMP3, IL7R, FAM9C, NAMPT, ENSG00000258935, DCC, ENSG00000245322, ENSG00000268049, EHMT2, AC098850.2, MIR4787, EML2-AS1, SLC16A6, MIXL1, HOXA6, LMO4, ABI1, RNU7-124P, SULT1B1, AHCYL1, WDR3, GAS6, RNU6-796P, ANO9,
RNA5SP158, ENSG00000253390, NKX3-2, TNN, ENSG00000225720, RABL2A, SLC12A9, TTC9-DT, CGNL1, PGK2, TNRC6C, H1-1, NDUFAF7, AL645939.4, NOL4L-AS1, WNT11, ASPH, ENSG00000224728, MEGF9, NME4, ENSG00000227799, MTHFSD, AL023803.3, RNH1, MATN3,
ENSG00000272078, LAPTM5, SNORA26, HPF1, AL669970.2, LOC105369885, SHCBP1L, ENSG00000229259, CSGALNACT2, MIR589, TRIM37, ENSG00000225864, ENSG00000214273, AL021153.1, KCTD21, STX11, AC005920.1, UQCC5, AC105935.1, RRP36, GRK3-AS1, KLF4, MICB, CENPQ, AL391421.1,
STX4, SVIP, RERE, FAM111B, ENSG00000270850, AP5M1, ENSG00000253269, RABGAP1L, BAG2, HCG20, EXOC3L2, NRSN1, ENSG00000226859, PRELID1, GAREM2, ENSG00000265099, PRRT3, WT1-AS, ENSG00000230124, EIF4A3, AP3M2, RGS9BP, AC100778.3, ZNF649, LINC00639,
NUFIP1, PPP2R2B, EDN2, MRPL39, ACTR1A, LOC124903574, CCDC159, CD99, LINC03050, ENSG00000245468, RDM1P5, IREB2, RASL10B, CASP7, ENSG00000225193, LMO2, RUVBL1-AS1, ADGRF3, CHERP, RND2, ME2, AP000462.1, RNF115, DYNLL2, STARD6,
SCARF2, ENSG00000231467, DUS4L, LINC01535, ECEL1, FAM43A, PLPPR5-AS1, TMCO6, ENSG00000229931, ERMAP, KBTBD2, ENSG00000278999, BBOF1, ZFP36, AC026950.2, USP5, ITGAE, ETV3L, TNIK, ENSG00000258655, RNU6-327P, ENSG00000272374, DDX3X, SKOR1, LCT,
CCDC183, LINC01264, STX1B, BCL2, CTPS2, ARMC2, ENSG00000188399, AC231533.1, SLC12A2, FMNL1, NUP85, CDNF, RMI2, RNF157, MBD5, ALPL, IRX5, TRAK2, FBXO7, ENSG00000270405, KIF4B, HOMEZ, C3orf38, BBS7, ANXA5,
MRPL40, AL050338.1, MIR941-2, SNRPB, GSTM4, AC093677.2, ENSG00000277583, RPL30P9, ZNF771, MKNK2, SRP14, ENSG00000245330, JMJD4, ENSG00000278077, ENSG00000245281, THOC2, SFI1, ENSG00000263917, P2RX2, ENSG00000250705, POM121C, CEP55, ENSG00000271173, AL139412.1, ENSG00000243440,
NRARP, ELOA-AS1, KIFC1, TSPAN11, KLK6, NDNF, LOC124905092, CRLS1, LINC01089, SLMAP, PPP1R9A-AS1, HSD52, ENSG00000229204, CNBP, ENSG00000261485, ALAS1, RAB40B, ENSG00000279988, ELMOD3, AKAP8L, DOK4, HOXD9, WDR47, AL356740.3, ENSG00000224476,
FRRS1, SNORD115-13, LRIG1, VIM, ENSG00000258785, PCBP2, MIR6720, EVL, LARP7, DACT1, MTIF2, ENSG00000248996, ENSG00000136315, RN7SK, TIPARP, ENSG00000225574, KBTBD6-DT, PAQR3, GAS8-AS1, ZNF572, GNB1, C12orf75, LOC100289230, ENSG00000267144, NME5,
ZNF45, CC2D1A, ENSG00000223734, MTX3, KRTCAP2, SPATA6L, NRTN, TAPBP, SRGAP2B, ENSG00000119812, RPUSD4, PHLDA1-AS1, LINC01342, CPAP, CCDC163, FAM161A, ENSG00000235522, ENSG00000259712, CBX4, MOB3B, SLIT1, MARK2P10, ENSG00000261071, KCNK17, NEFH,
AC106789.1, TPK1, CPLANE1, MMADHC, CYC1, MAGT1, AC127024.3, LDC1P, STIM2, NKX2-2, PCOLCE, ADGRA3, AC114489.1, BRME1, ENSG00000248336, SENP3, ID2-AS1, CFAP20DC, TRIB1, ENSG00000233038, AGTPBP1, COQ5, CELSR1, DNAJC2, LINC01115,
ENSG00000269954, MIR422A, C4orf54, SYPL2, FCHO2, PLAAT1, HPDL, ENSG00000253966, RCOR2, ENSG00000238164, RPS2P50, CFAP36, RNU6-283P, ENSG00000275372, THBS1, NCKAP5L, DSCAM, MED18, AIFM2, CYP26A1, RNU6-97P, CELSR3, URGCP-MRPS24, TMA16, AL031593.1,
AHR, HCCS, GCK, PBX4, FEM1B, ZNRF2, ENSG00000269590, PUS1, MRPL45, FXYD7, HECTD2, MARCHF4, GPR17, IFT25, DGKB, LINC01686, KIAA0753, TNRC18, STK36, RILP, NOTCH3, BCRP8, AL160411.1, PDE3A, ENSG00000204894,
UCHL3, TAF10, HTT-AS, GAPDHP16, LOC105375115, ZFP37, ENSG00000231170, GCN1, SCRN1, MMP24OS, MIR548H2, AL358933.1, RASIP1, ZFTRAF1, HIGD2B, SGSM1, TIMM29, IVNS1ABP, ENSG00000283269, ENSG00000267656, PPP1R3G, LOC124900193, HSPA4, SLC25A39, MTMR9,
CHRDL1, RPS6P17, SOCS2-AS1, HAMP, CA8, FOXL2, CDH26, ENSG00000217094, AP3B2, SPATA33, ZNF343, NUCB1, DHX37, COX8CP1, AL139246.1, SLC9A7P1, UXT, DUX4L26, LINC02774, PEX5, ZNF8, ENSG00000225640, MT1IP, DEPDC1-AS1, CTBP2,
LOC124901048, LINC01117, ENSG00000239659, WDHD1, UQCRFS1-DT, FOXP2, ENSG00000241539, TMEM51-AS1, LINC01215, ENSG00000264404, ENSG00000267001, SLC5A2, TRIM44, ANO8, LINC02210-CRHR1, TLX1, LOC124902629, ENSG00000236208, TM7SF2, ENSG00000263627, RHPN2, MIR876, UBE3A, ZSCAN26, DDX19A,
NCF4, OGT, ENSG00000273908, C16orf86, CCHCR1, CUTC, LPCAT1, COPS5, SERP2, NSG1, SNRPF, SUSD3, HNRNPM, BAIAP2L1, LINC00293, AC022098.4, TMIGD2, MUS81, TIGD4, TMEM213, DDX53, AL357093.1, NOC3L, ENSG00000164616, RNA5SP415,
AC018926.2, RPS10, ENSG00000255916, DDX52, GCSHP5, IMP3, LSM6, ENSG00000254854, RPS5P4, LINC02963, AC010335.1, MLLT11, GBGT1, CASP10, ZNF266, AC113194.1, NUDT16, LRCH1, AC004825.2, CBX1, ENSG00000235489, DCAF4, LPP, CCDC88C-DT, AK3,
GPC1-AS1, RUMY2, CPSF1, SCAF1, UQCRC1, SLTM, ATF2, ROGDI, RGR, AL138787.2, ATOH8, ENSG00000280205, B9D2, RHOA, LINC01960, PLCB3, UFL1, MARS2, FGF13-AS1, ARRDC3, MIR6891, KCNIP2, ETV3, ENSG00000260148, FIZ1,
TOLLIP-DT, MISFA, ADGRV1, AL691432.2, ASL, PCSK6, CENPC, ENSG00000274154, KCTD16, CYB5R5, KRTDAP, B4GALNT4, NOL3, TAF1A, GLO1, WDR20, GRTP1, ENSG00000239443, SIGLEC6, H3C1, NOX4, SMBD1P, GRID1, ZSCAN21, PDCD2P1,
WSB2, RBMS1, SLC1A5, ENSG00000278045, ROMO1, ATP5MC3, VPS9D1, NUMA1, AC008737.3, ZSWIM8, FAM234A, RAPGEF4, CLIC1, MMP11, UBFD1, CNDP2, SON, HOTAIRM1, AC074044.1, MTERF2, SUN5, RAPGEF1, PSMA6, UQCC3, AL662884.1,
RFKP2, RSL1D1, PLD3, MERTK, CD58, TRAM2, C12orf56, TRPC6, ZNF579, ZHX2, TRPM3, GADD45B, NCKAP1, LOC101928335, AC099063.1, LYPLAL1-DT, P4HA2-AS1, DNAJC13, SETD2, H3P34, EXO1, LINC02377, OR7E14P, MRPS21, ENSG00000283553,
AC016405.2, RTN4RL2, RGL4, TENT5D, ENSG00000239569, CDCA7, AP001496.2, IQCE, LOC102724023, COG2, ENSG00000255875, SFTPC, OCLN, PRRG4, PCMT1, HOXC4, MED13, CEMIP, NAA11, ENSG00000235510, NSMCE4A, CXXC1P1, KCNH3, ADAMTS1, KIF3B,
RPP38-DT, MTA1, TSEN34, ENSG00000271779, ENSG00000225302, ENSG00000253865, DDHD1, CTIF, ENSG00000269533, CNEP1R1, PCDH17, LINC01431, FBXO44, HEXIM1, DNAJC18, ENSG00000242444, CORIN, IZUMO2, FAM229B, SCN8A, HLA-K, NBPF12, TRAPPC4, LNP1, SNRPF-DT,
EFHD1, C1QL4, MANEA, SVOPL, MRTO4, CROT, UBXN2B, ASB6, PPT2, TXLNA, ENSG00000226976, IER5, AC095057.2, ENSG00000267475, SF3B4, QRFPR, ZNF530, ENSG00000234607, OAS3, TNNT1, SQOR, ENSG00000248161, AC021549.1, PPOX, ENSG00000245768,
AKIP1, FAM86GP, GSTM3, LINC00689, BAZ1A-AS1, ENSG00000254456, RAP1A, MCIDAS, ADAMTS17, AC010976.1, CASTOR1, ENSG00000239552, AC007881.2, VCPKMT, ALDOC, GCSH, OTOF, LINC02753, PTEN, ENSG00000182057, ZNF461, ENSG00000235108, CD81-AS1, CCDC125, GXYLT1P6,
ZNF292, FPR1, KPNA2, VIPAS39, ABCC1, DDX60, CEP83-DT, KIF16B, RIMKLB, BRWD1, ENSG00000262660, SEZ6L2, AC092687.1, OR1X5P, ATOH1, TRIM56, SLC17A3, MILR1, FAM86B3P, WASHC4, PALM, LOC101927495, MACIR, PHF5A, JAGN1,
STEEP1, ENSG00000275157, SNORD15B, FGGY, ENSG00000250329, MYL4, AC019257.2, PHF10, NETO1, SYNGR2, OPCML, COX7CP4, ADAMTS18, IPPK, RPS15AP1, LEMD1, ZFPM1, LINC00567, CABP1, MMP23B, TRAP1, MPZL1, SLA2, ENSG00000254336, ABHD2,
EEA1, ENSG00000250825, CCL3-AS1, RN7SL471P, TMEM248, TTC39A, ELMOD2, AC243571.2, ATG14, RPL8P5, WDR11, CES5A, RELL2, AC117500.3, HNRNPC, ENSG00000256151, ENSG00000229704, CPS1, OSGEPL1, SS18L1, SLC35B2, ZNF791, STT3B, ENSG00000257839, AL353708.1,
LRRC32, SH2D3A, FHAD1, RPL19P3, TBC1D8, AVL9, SRPK3, RSPO1, CYP2W1, ENSG00000283142, FDX1, ZNF606-AS1, ENSG00000254887, ENSG00000213197, FSCN1, CIMIP5, FTSJ3, TLR5, ENSG00000269800, CHMP4C, IGSF22, YWHAE, MAFA, LOC105373100, CLIC3,
NMRK1, AC027097.2, PUM3, INS-IGF2, FAM47E-STBD1, ARID2, AC012150.1, POP5, ARNT2, CRAMP1, LINC01925, AACS, SNX17, TENT5C, IRF5, PLCB2, WDFY2, LINC01635, POFUT4, HIKESHI, LINC01168, ENSG00000248511, OXR1, AEN, GDAP2,
ENSG00000267477, UBE2V2, SCYL2, ADGB, NFAT5, ENSG00000278822, KDM5C, LINC02980, LAMA1, PSMG3-AS1, ENSG00000260342, ERBIN, LOC124906002, ENSG00000273734, NAF1, SLC33A2, TRBV23OR9-2, LOC124904048, AL110504.1, COMP, TP73, B3GAT1-DT, OR7E19P, SGMS1, LOC105376892,
PIGC, PSMG2, SLC67A1, NKX3-1, TTLL6, AC108448.1, SP140L, NNMT, PGBDF, MAPK8, HCRTR1, PARM1, SRGN, CHADL, VPS4B, TRMT44, SCNN1A, ENSG00000225216, MKRN1, ILKAP, SAMD5, CACNG7, RRAS, MOCS3, FBXO22,
LINC00334, ENSG00000265136, UBE2W, ACTG1P14, G0S2, PPP2CA, GGPS1, ENSG00000226067, ZNF709, LRFN4, SFSWAP, TUBA1C, AL358215.1, AL390816.2, RN7SKP168, Z97192.1, GPC1, ZCCHC12, PPP2R5E, ENSG00000256803, AF131215.2, SPHK1, ESPL1, DZIP1L, HERC2P2,
ENSG00000258168, H2AX, KMT2B, UBQLN1-AS1, COX7B, RAB30-DT, POLR2G, GALK2, ENSG00000263020, GPRC5C, ENSG00000224032, PSMB10, MIR4520-2, CUL2, MRPL16, C18orf63, ENSG00000275359, SHC4, PITPNM1, UBA2, VGLL3, FHIP1B, ENSG00000266202, RANGAP1, CXXC5,
ZNF277, OGFR-AS1, AC092295.1, SLC35A1, ENSG00000267125, AC010319.5, SLC39A7, SMG7, RFFL, CILP2, UTS2R, LYRM2, RNA5SP88, ENSG00000213160, LOC105372558, RPS6KA4, ELK3, PDCD2L, SIK2, HSPA1A, FAM131C, SLC7A6, AC005280.1, MIR3202-2, PIDD1,
ABTB3, SLC60A1, RAB7A, ENSG00000225585, ZNF560, LYSMD3, FAM87A, ENSG00000259161, LINC01149, TOR4A, AL031716.1, EIF4G3, SLC71A1, ADAMTSL5, SHANK1, ZNF682, SMIM43, ELF2, MST1R, RFC3, LYPLA2, ENSG00000214999, ABHD14B, BMPR1AP1, AC106744.1,
NAXEP1, LYPD5, ENSG00000258072, AP003555.2, KYAT1, PRDX4, TGOLN2, ENSG00000240761, OPLAH, STX16, RSPH10B2, VAV3-AS1, POU4F3, ENSG00000228485, DHPS, ENSG00000186940, RPS2P20, SASH1, ENSG00000282206, LINC02981, TIMMDC1, ENSG00000268336, FMNL2, RBFOX1, DDX11L2,
TBXT, ENSG00000279257, ZNF84, PSEN1, ENSG00000235501, ENSG00000255085, ZFHX3, AP007216.1, ENSG00000279344, ENSG00000255236, PSMC3, PAK4, GRK6, ESYT2, KCNIP1-OT1, PTPN11, AC019118.1, CLUHP3, ZNF626, GINS1, SNORD115-28, ENSG00000258728, TUBGCP5, ENSG00000227671, ACHE,
OPA3, MYO5A, PPFIA4, CYP26B1, AC010997.2, VEPH1, NGLY1, EXOSC8P1, ENSG00000178636, MIR4492, ENSG00000225871, EWSR1, PCNX4-DT, SMYD5, PPP2R2C, ENSG00000251483, FADS6, EGOT, AC099786.3, ENSG00000158169, AUP1, BRINP1, HOXA10, CNTNAP5, UBE2M,
RNF43, RIOK3, HSPA12A, FOCAD-AS1, SPSB4, RPS3A, AL157884.2, PCBP4, LINC02015, CENPL, TSPAN33, NFXL1, AC113189.1, WDR87BP, SNORA24, GSTM2, ZYX, RAB11B-AS1, SGPL1, ZNF286A, ENSG00000251273, C1orf50, AL354892.1, ENSG00000229840, KIAA1958,
ZHX3, ENSG00000234515, FBLIM1, ENSG00000267278, RGS14, MPC2, MXD3, AL513190.1, ZNF316, ABHD3, SLC39A9, FLRT2, MARCHF1, RNF41, CCT6P3, AL158211.3, BCL9L, KL, AC079174.1, PRDM15, AL356489.1, LOC107987282, UIMC1, RNASEH2C, LINC02366,
STK25, CHAC1, MRPL13, SNHG16, CYFIP2, ZNF599, NOSTRIN, SIRT6, RAD18, ANKRD60, PREB, LOC124904917, GLB1, TMEM38B, ENSG00000235101, POM121, MAP1B, ZNF692-DT, NALT1, ALPK1, NR2C2, KCTD1, TTC9, MIATNB, ZNF264,
FANCD2, UBE3B, LINC01600, USP24, Z94721.1, MED12L, C1orf116, TMEM18-DT, TRGV8, ANKHD1, CD3G, ENSG00000283619, KIF23-AS1, ENSG00000177337, LRRC38, ANGPTL2, C5orf47, DDA1, ENSG00000251038, ENSG00000245112, SVOP, DCTN6, MIR4310, RBM15B, AC096711.2,
ENSG00000259641, SALL4, DDX27, VDAC3, SERTAD3, ENSG00000270136, ENSG00000226133, MTFR1L, KMT2E, DNMT1, ZDHHC7, ZNF84-DT, CHODL, MIR548AC, VPS35, HNRNPH1, PJA2, CYRIA, MBIP, ZNF736, ZMIZ2, NEURL1-AS1, LYPLAL1, RPL10, EPM2A,
ENSG00000279939, RPP21, ENSG00000270255, ENSG00000205534, NUP37, ENSG00000239911, NOPCHAP1, ZC3H18, RABEPK, GINS3, CRYZ, TRMT9B, PANK4, NAA10, BPI, ZNF141, CENPX, DOCK4, ENSG00000231466, SLC25A19, ENSG00000280444, CD2AP, PCTP, NAPSA, ENSG00000196096,
SNF8, ATP6V0B, LOC101927702, C1QL3, ENSG00000198526, LINC02762, GON4L, UCHL1-DT, HORMAD1, ENSG00000225510, LTBP3, OTUB2, CRELD2, ENSG00000232532, ENSG00000251015, FAM184B, CDCA7P1, SPINK4, GOLM2, NUDT4, ZNF7, C6orf120, SH2D2A, CXCR4, CORO1C,
ZFPM2, ZNF830, LINC02848, GLRX5P3, CMAS, AP003170.3, KHDRBS1, EWSAT1, CLSPN-AS1, GFUS, MIAT, COL27A1, AC116003.3, CCNB2, MTHFD2P7, OTX1, AC131212.1, AP002478.2, DHCR24, SCRN2, PARP1P1, LINC00839, CCDC169-SOHLH2, Z93930.2, KLHDC2,
AC067930.3, ATP5MF, RPL9P16, GTF3C2-AS2, CLK1, TGFBR3L, CRISPLD1, DST, FAT1, BTF3L4, ENSG00000226507, KXD1, ZFP82, TIPE3, TAOK1, AL512288.1, NKAIN1, VWA8, SLFN13, MIR425, TFG, ENSG00000270316, MIR6752, BAIAP2, SAXO2,
NOL12, NAALADL2, CHD4, ROCK2, P2RY14, MS4A3, AP001267.1, AC098614.1, PALM2AKAP2, AC027682.6, AC128687.2, POFUT3, METTL9, RN7SL445P, RBKS, C17orf75, TCAM1P, MS4A15, FAM228A, SMIM22, ENSG00000253379, CELSR2, TRIM59, SELENOO, ABCF2,
KRT36, RTN4R, HMG20B, ZBBX, DOCK2, AC087627.1, ENSG00000245910, FOLR2, YWHAZ, AK6, ENSG00000151067, MYH9, SPR, AC027449.1, CCND3, CDK13, MIR6803, RDH14, TPRA1, ENSG00000259784, ENSG00000280414, KBTBD11-OT1, MIR4748, LYSMD2, ASF1A,
SYT11, NWD2, MIR559, YBX3, BBS1, CYREN, TRIT1, AC011455.1, VPS45, FDX2, ENSG00000255145, THAP3P1, ENSG00000250564, PRKAR2A, GTSE1, MTIF3, FXN, FAM13A, PLSCR2, DPY19L2P5, RSRC2, RNVU1-23, ISCA2, ENSG00000269473, ENSG00000213069,
MAGED2, ENSG00000252850, PIBF1, CHST15, QSER1, SLC38A10, MT-TN, AL118558.3, KIAA0825, SKAP1, IFT74-AS1, ENSG00000227295, PKNOX2, KMT5AP3, TEX28, LINC02889, MEIOSIN, STIMATE-MUSTN1, AC108102.1, ZNF66, ENSG00000213368, ZBTB8B, SH2B1, ADGRD1, MIR6793,
KPNA2P1, ASTILCS, RTL8A, ENPP7, AC244517.11, PDCD4, STKLD1, GPRASP2, PDE8B, RN7SL44P, ENSG00000260892, AC003986.2, VSIG2, KLF13, LOC105378933, RNU12, LINC00323, AC068492.1, REEP4, NEK1, LINC00506, ENSG00000270591, HSPA5P1, PFDN5, PMP22,
DUS3L, CNKSR1, STX17, LRRC4, ENSG00000279908, ENSG00000267532, TRMT61B, PIWIL1, ENSG00000267409, ENSG00000226040, SECISBP2, ENSG00000279393, PCED1B, UTP25, LARS2, ENSG00000220734, LAMP3, PIAS1, KRT18P63, LRRC36, OTUD4, KRI1, FZD3, HS3ST5, ZNF550,
CCM2L, KRT72, NISCH, H2BC18, SEC24B-AS1, DRC12, AC080013.5, SNORD46, PRSS56, ERV3-1, AKAP2, GPR35, ENSG00000259273, AL023284.4, NUP93-DT, IL18RAP, SPTSSA, SLC7A7, SNORA13, DCAKD, DUSP4, ZNF252P, MTA1-DT, ENSG00000145979, ESCO2,
PMF1, AC007493.2, ENSG00000249216, BARX2, CSK, ENSG00000258623, RPL36AP38, GGT7, MOV10, PEX12, C16orf95, MRTFB, IL17RB, SEC24A, TSTD2, TMSB10, PHF6, APP-DT, ENSG00000204403, BAZ1A, P3H2-AS1, POGLUT2, CCL27, ENSG00000239831, LILRB2,
SLK, ENSG00000258411, LINC01794, RNF126, ZNF529-AS1, ENSG00000227028, CCDC170, YBX2, PELO-AS1, DECR1, UBAP2, AC006157.1, USPL1, AC017083.1, AL031056.1, MLEC, DHRS7C, VMA12, LOC105372209, TTI1, RNF185, DUS2, ENSG00000264373, SKA3, RNF111,
NXNL2, LRCH3, JMJD6, BRD1, FADS1, MIR193A, ENSG00000229585, CPN2, LOC105370489, NDUFV2-AS1, WDR53, ENSG00000225880, ENSG00000273249, AC090912.1, SLN, TMPPE, RPL23AP7, LTBP1, TUBB8B, LOC112268411, DEPDC4, GK, ACTN1, RASSF10, SLC6A3,
STING1, PRAMEF35P, PGK1, TOX4, PNN, AC005740.4, MTUS1-DT, MIR4482, ZNF441, AC113398.2, SRPRA, ENSG00000258595, LOC105376060, PTPRH, PLEKHA7, HS1BP3, VILL, TMEM225B, AL391262.1, H3-5, ISLR2-AS1, ENSG00000260519, ZNF33A, TNFRSF11B, GCDH,
PXDNL, MPO, LINC01038, TMEM64, ENSG00000177173, MRPS9, GSKIP, MAP7D1, ENSG00000224505, AC097641.2, TNFRSF10C, YIPF2, AC003688.2, LOC105375610, SREK1, PRRT1, MPV17, ENSG00000234967, RPL30P12, VPS51P5, BNIP3P1, RPL35P10, RBM27-POU4F3, ENSG00000224897, TSACC,
ENSG00000235720, CALHM2, CAPN7, GNRHR2, CHRDL2, HNRNPA1P49, ENSG00000227141, EPHA8, FAR1, CFLAR, RFXANK, SPCS3-AS1, CCNDBP1, FTH1P25, LINC02593, ENSG00000249307, APOC4, RCBTB2, ARMCX6, SH3BGRL, SMARCC1, LINC02936, CSTB, GRIFIN, INCA1,
H3-3B, AC005224.1, DYRK3, ENSG00000237130, AL353622.2, DRD4, LRRC8E, FYB1, ENSG00000103200, ENSG00000230022, LDHD, DDX10, WDR70P1, RCN1, ACSBG1, BPGM, PBDC1, CDKN1C, ENSG00000226666, ELK1, ZKSCAN3, AC022784.2, ENSG00000275646, AC010761.2, LRRTM1,
GHRH, ENSG00000279613, ENSG00000237876, TMSB15B, CRLF2, CACYBP, G3BP2, TMEM178B, MAPK8IP1, EREG, ARHGDIA, AC005759.1, GABRB1, TFB1M, SIRPG, AF129408.1, TIMM8A, NICN1, AC016735.1, PSMD2, DOLPP1, AC098820.3, N4BP2L1, ENSG00000235924, NTAN1,
ENSG00000272663, NT5DC3, ENSG00000258446, CENATAC, ARPC5L, EVX1-AS, FAM217B, THRB, B4GAT1-DT, LOC105372753, ENSG00000248334, ZNF8-ERVK3-1, ENSG00000274316, AC022188.1, HCG9, CERS3, AL355803.1, LETMD1, FTL, TEKT2, AP003692.1, RECQL4, CSNK1G1, RPS6KB2, AL450344.3,
PTPRE, HAPLN1, C11orf65, GTF2E1, ENSG00000262587, RPS6KA2, AC020978.5, ENSG00000276087, ZNF746, MIR7155, ENSG00000223478, STT3A, LINC01569, CCDC87, ZBTB33, HUWE1, LINC03033, ENSG00000246596, CIPC, PRR29-AS1, ENSG00000204429, TTYH2, CCDC137, SARAF, ARHGEF19,
IBA57, MIR3678, ENSG00000267681, ENSG00000257921, ENSG00000220804, CENPE, PDPK1, AHCTF1, ENSG00000272273, CYS1, DLG5, LOC124900400, ENSG00000180385, RBM4B, CLCN7, CAV1, CBR1, DHX57, ENSG00000214077, IFITM2, ENSG00000241641, CAPRIN1, TMX1, LOC124904522, LOC124900885,
CERS1, SNORA71D, ZNF83, RPL32P27, WNT9A, C1orf94, ENSG00000271040, LRP4-AS1, RNF152, ENSG00000274717, ENSG00000279619, KDM4C, MYADM, ENSG00000279884, IFT81, F2R, TP53I11, NDEL1, HLA-DMA, ENSG00000279048, ARHGAP15, IHO1, FBN1-DT, C15orf40, WWP1,
TXNDC12, AMER1, CLCNKA, TMEM138, HASPIN, ENSG00000224441, GIRGL, DCST1, TWSG1-DT, TNK1, KRT18P34, HORMAD2-AS1, CDONP1, SCG2, TSSC4, MIR4294, DHRS13, PHLDB1, BID, NAT10, ENSG00000279212, QRICH1, CERT1, CTCF, AC113346.1,
DENND6B, LTB4R, CEP120, LINC01426, DCTN1, ATP6V0CP3, DAZAP1, C12orf42, JAK1, FOLH1, ENSG00000234620, RNU6-402P, ENSG00000278957, ENSG00000238049, CROCCP2, ATOH7, BPIFB3, MESD, BDNF, EEF2K, MIR3195, PXDC1, CCZ1B, NAPEPLD, ZNF613,
WWP1-AS1, RNU7-181P, ENSG00000230061, ESPNL, INPP5J, SLC26A5, ENSG00000254502, JSRP1, CCRL2, AC009487.3, C1QTNF6, TM9SF3, ENSG00000237264, ENSG00000231881, IMPA2, ENSG00000273596, VPS13D, TNFSF10, ZFYVE21, RRS1, PNO1, SLCO6A1, ENSG00000250349, MRPL54, SBNO1,
MAFF, WDR86, SPINDOC, EMX1, CCNI2, ACP6, FGFR3, DEK, FUT6, ZEB2-AS1, LOC388248, SAMD15, ENSG00000260209, METTL16, YTHDF3, MIR3131, MEMO1, KLHL7, DTWD2, ST13P17, AP001266.2, KLHDC3, ZNF263, RNASEK-C17orf49, GORASP2,
ENSG00000280333, BPHL, AC011468.5, DNAAF8, MECP2, RUMY1, FSCN3, WDFY3-AS1, CDH18-AS1, VPS16, NAA25, GSTM5, MIMT1, DDR1, OFD1P17, LPXN, SNAI2, SRP68, ZDHHC9, PCGF6, PITRM1, ENSG00000122872, EPPK1, NBPF3, ENSG00000269038,
AC012213.2, NSMCE1, FGD3, FAM50A, NAA35, LILRA4, ROCK1, C1orf220, EOLA1-DT, CLMN, MIR22HG, CGB1, ENSG00000279013, ENSG00000258999, DNAJA4-DT, ZMYND11, CD5, ZNF283, TRAPPC5, AL049651.2, NPRL3, H3C6, KLF4P1, ENSG00000225938, ENSG00000260274,
PABPC4L, RASD2, LOC105371773, KBTBD11-AS1, LYPD6B, SLC66A2, ENSG00000269188, CXCL2, AL035404.2, LHFPL1, AC022613.2, ENSG00000255401, CADPS2, MIPEPP3, C3orf52, AL049870.3, PLIN1, SPC25, ENSG00000244649, ACAT2, ETNPPL, UFM1, CLASP1, SIRT4, ARHGAP25,
ADAT3, UBP1, ENSG00000239969, LINC02517, AC120498.9, TUBB1, KDM1B, CYB5R3, RRP9, GABRA5, PCDHGB5, RRP12, MAN1A2, ENSG00000214857, MIR4736, INO80E, ENSG00000268564, ENSG00000274836, MIR183, KCNAB1, IMPA1, GFOD1, KRT10, MIR3193, TOMM20P3,
RAB27B, ENSG00000283620, ARHGAP35, AC114956.1, AL049796.1, RNU4-90P, LINC01359, ACY1, LOC101928796, ENSG00000196741, ENSG00000267952, PRPH, CHRNA7, CEP63, SUPT20HL2, NPR1, DPH3, DPP6, PSPH, COMT, AP001107.5, AC068189.1, ENSG00000240875, LINC01708, FNDC1-AS1
